age related macular degeneration 1
Rattus norvegicus, Alliance of Genome Resources disease annotations

An age related macular degeneration associated with polymorphism in the hemicentin gene (HMCN1) on chromosome 1q25.3-q31.1.

Identifier: DOID:0110014
Synonyms: age related maculopathy 1; ARMD1
Parent terms: is a age related macular degeneration
Evidence codes: IEA electronic annotation

Associated genes (7):
- Apoe (apolipoprotein E): implicated via orthology, IEA based on APOE (Hsa)
- Vldlr (very low density lipoprotein receptor): implicated via orthology, IEA based on Vldlr (Mmu)
- Apob (apolipoprotein B): implicated via orthology, IEA based on APOB (Hsa)
- Cfhr1 (complement factor H-related 1): implicated via orthology, IEA based on CFHR1 (Hsa)
- Hmcn1 (hemicentin 1): implicated via orthology, IEA based on HMCN1 (Hsa)
- Cfhr2l1 (complement factor H-related 2-like 1): implicated via orthology, IEA based on CFHR3 (Hsa)
- Cryba1 (crystallin, beta A1): implicated via orthology, IEA based on Cryba1 (Mmu)
